Disease: van Maldergem syndrome 1
Species: Homo sapiens
Database: GenCC gene-disease validity submissions
Identifier: MONDO:0011070

Genes (1):
- DCHS1 (dachsous cadherin-related 1): strong (autosomal recessive, Labcorp Genetics (formerly Invitae)) PMID:24056717 PMID:26258302; strong (autosomal recessive, PanelApp Australia) PMID:22473091 PMID:24056717; definitive (autosomal recessive, G2P) PMID:24056717
